# 1-alkylglycerophosphocholine O-acyltransferase activity

Organism: Macaca mulatta
Source: Gene Ontology annotations
Aspect: molecular function
Evidence codes: IEA electronic annotation

Catalysis of the reaction: 1-alkyl-sn-glycero-3-phosphocholine + acyl-CoA = 1-alkyl-2-acyl-sn-glycero-3-phosphocholine + CoA.

Genes annotated directly (1):
- LPCAT1 (lysophosphatidylcholine acyltransferase 1): enables, IEA

Identifier: GO:0047191
Parent terms: is a acyltransferase activity, transferring groups other than amino-acyl groups
